FHOD1 (Homo sapiens): relations recorded in MSigDB transcription factor motif sets

FHOD1 has its expression controlled by AHR; E2F1; E2F4; E4F1; HIF1A; HOXA4; JUN; MYC; MYCN; MYOD1; NF1; NRF1; PAX4; RB1; SP1; TCF3; TEAD1; TFDP1; TFDP2.